Gastrointestinal Ulcer
Homo sapiens, Harmonizome dataset DisGeNET Gene-Disease Associations

any lesion on the mucosal surface of the gastrointestinal tract, usually produced by the sloughing of inflammatory necrotic tissue (Mammalian Phenotype Ontology, MP_0003300)

Link: https://www.disgenet.org/browser/0/1/0/C0237938
Set type: disease
Association: gene-disease associations curated from genetic association studies
Measurement: genetic association by data aggregation from genome-wide association and other genetic association studies

Genes (8):
EGF, IL22, MMP3, MMP7, MT-CO2, PTGS1, PTGS2, VEGFA
